vertebral hypersegmentation and orofacial anomalies
Homo sapiens, Rat Genome Database disease ontology annotations

A syndrome characterized by supernumerary cervical, thoracic, and/or lumbar vertebrae, in association with supernumerary ribs that has material basis in heterozygous mutation in the GDF11 gene on chromosome 12q13.

Identifier: DOID:0070418
Synonyms: GDF11-RELATED CONDITION; VHO
Parent terms: is a autosomal dominant disease; is a spinal disease; is a syndrome
Evidence codes: IAGP association of genotype and phenotype

Genes annotated directly (1):
- GDF11 (growth differentiation factor 11): IAGP from ClinVar; IAGP from OMIM; IAGP from ClinVar PMID:25741868
